# major depressive disorder

Organism: Xenopus tropicalis
Source: Alliance of Genome Resources disease annotations
Evidence codes: IEA electronic annotation

A depressive disorder that is characterized by at least two weeks of loss of interest or pleasure in normally enjoyable activities or depressed mood along with additional cognitive or somatic impairments such as appetite or weight changes, sleep difficulties, psychomotor agitation or retardation, fatigue or loss of energy, diminished ability to think or concentrate, feelings of worthlessness or excessive guilt, and suicidality.

Associated genes (55):
- apoa1 (apolipoprotein A-I): marker via orthology, IEA based on Apoa1 (Rno)
- apoa4 (apolipoprotein A4): marker via orthology, IEA based on Apoa4 (Rno)
- arrb1 (arrestin beta 1): marker via orthology, IEA based on ARRB1 (Hsa)
- atosb (atos homolog B): marker via orthology, IEA based on ATOSB (Hsa)
- bdnf (brain-derived neurotrophic factor): marker via orthology, IEA based on BDNF (Hsa)
- bpil (bactericidal permeability increasing protein like): marker via orthology, IEA based on LBP (Hsa)
- ca1 (carbonic anhydrase I): implicated via orthology, IEA based on Ca1 (Mmu)
- cadm1 (cell adhesion molecule 1): marker via orthology, IEA based on CADM1 (Hsa)
- calm1 (calmodulin 1 (phosphorylase kinase, delta)): marker via orthology, IEA based on CALM2 (Hsa)
- calm2 (calmodulin 2 (phosphorylase kinase, delta)): marker via orthology, IEA based on CALM2 (Hsa)
- chrm2 (cholinergic receptor, muscarinic 2): marker via orthology, IEA based on CHRM2 (Hsa)
- chrnb3 (cholinergic receptor, nicotinic beta 3): marker via orthology, IEA based on CHRNB3 (Hsa)
- cntnap2 (contactin associated protein 2): implicated via orthology, IEA based on CNTNAP2 (Hsa)
- crtc1 (CREB regulated transcription coactivator 1): implicated via orthology, IEA based on Crtc1 (Mmu)
- ctnnd2 (catenin delta 2): implicated via orthology, IEA based on CTNND2 (Hsa)
- dgka (diacylglycerol kinase alpha): marker via orthology, IEA based on DGKA (Hsa)
- dnajc27 (DnaJ heat shock protein family (Hsp40) member C27): marker via orthology, IEA based on ADCY3 (Hsa) | implicated via orthology, IEA based on ADCY3 (Hsa), Adcy3 (Mmu)
- dusp1 (dual specificity phosphatase 1): marker via orthology, IEA based on DUSP1 (Hsa)
- eif4b (eukaryotic translation initiation factor 4B): marker via orthology, IEA based on EIF4B (Hsa)
- foxp2 (forkhead box P2): implicated via orthology, IEA based on FOXP2 (Hsa)
- gata1 (GATA binding protein 1): marker via orthology, IEA based on GATA1 (Hsa)
- hsp70 (heat shock 70kDa protein): implicated via orthology, IEA based on HSPA1A (Hsa), HSPA1L (Hsa)
- hspa1b (heat shock protein family A (Hsp70) member 1B): implicated via orthology, IEA based on HSPA1A (Hsa), HSPA1L (Hsa)
- hspa1l (heat shock protein family A (Hsp70) member 1 like): implicated via orthology, IEA based on HSPA1A (Hsa), HSPA1L (Hsa)
- htr1b (5-hydroxytryptamine (serotonin) receptor 1B, G protein-coupled): implicated via orthology, IEA based on HTR1B (Hsa)
- htr2a (5-hydroxytryptamine (serotonin) receptor 2A, G protein-coupled): implicated via orthology, IEA based on HTR2A (Hsa)
- htr2c (5-hydroxytryptamine (serotonin) receptor 2C, G protein-coupled): implicated via orthology, IEA based on Htr2c (Rno)
- il10 (interleukin 10): implicated via orthology, IEA based on IL10 (Hsa)
- il6 (interleukin 6): implicated via orthology, IEA based on IL6 (Hsa)
- LOC100494106 (cytochrome P450 2D20): implicated via orthology, IEA based on CYP2D6 (Hsa)
- LOC100495359 (cytochrome P450 2D15): implicated via orthology, IEA based on CYP2D6 (Hsa)
- LOC100495518 (cytochrome P450 2D17): implicated via orthology, IEA based on CYP2D6 (Hsa)
- LOC101731511 (cytochrome P450 2D6): implicated via orthology, IEA based on CYP2D6 (Hsa)
- LOC116410450 (cytochrome P450 2D20-like): implicated via orthology, IEA based on CYP2D6 (Hsa)
- marcks (myristoylated alanine-rich protein kinase C substrate): marker via orthology, IEA based on MARCKS (Hsa)
- mc1r (melanocortin 1 receptor): implicated via orthology, IEA based on MC1R (Hsa)
- med12 (mediator complex subunit 12): implicated via orthology, IEA based on MED12 (Hsa)
- nos1 (nitric oxide synthase 1): marker via orthology, IEA based on Nos1 (Rno)
- npy2r (neuropeptide Y receptor Y2): implicated via orthology, IEA based on NPY2R (Hsa)
- nr3c1 (nuclear receptor subfamily 3 group C member 1): implicated via orthology, IEA based on NR3C1 (Hsa)
- nrg1 (neuregulin 1): marker via orthology, IEA based on NRG1 (Hsa)
- ntrk2 (neurotrophic receptor tyrosine kinase 2): implicated via orthology, IEA based on NTRK2 (Hsa)
- pawr (PRKC, apoptosis, WT1, regulator): marker via orthology, IEA based on PAWR (Hsa)
- pdyn (prodynorphin): marker via orthology, IEA based on PDYN (Hsa)
- psme1 (proteasome activator subunit 1): marker via orthology, IEA based on PSME1 (Hsa)
- pten (phosphatase and tensin homolog): marker via orthology, IEA based on PTEN (Hsa)
- raph1 (Ras association (RalGDS/AF-6) and pleckstrin homology domains 1): marker via orthology, IEA based on RAPH1 (Hsa)
- slc5a7 (solute carrier family 5 (sodium/choline cotransporter), member 7): marker via orthology, IEA based on SLC5A7 (Hsa)
- slc6a4 (solute carrier family 6 (neurotransmitter transporter), member 4): implicated via orthology, IEA based on SLC6A4 (Hsa)
- syn1 (synapsin I): marker via orthology, IEA based on SYN1 (Hsa)
- tent5a (terminal nucleotidyltransferase 5A): marker via orthology, IEA based on TENT5A (Hsa)
- tlr7 (toll like receptor 7): marker via orthology, IEA based on TLR7 (Hsa)
- tph2 (tryptophan hydroxylase 2): implicated via orthology, IEA based on TPH2 (Hsa)
- XB5769266 (uncharacterized XB5769266): implicated via orthology, IEA based on CYP2D6 (Hsa)
- XB5857568 (provisional ortholog of apolipoprotein A1): marker via orthology, IEA based on Apoa1 (Rno)

Further genes annotated to more specific terms (5):
- hap1 (huntingtin-associated protein 1)
- adcy7 (adenylate cyclase 7)
- gabrd (gamma-aminobutyric acid (GABA) A receptor, delta)
- pclo (piccolo presynaptic cytomatrix protein)
- morc1 (MORC family CW-type zinc finger 1)

Identifier: DOID:1470
Synonyms: involutional depression; involutional melancholia; involutional paraphrenia; involutional paraphrenias; involutional psychoses; involutional psychosis
Parent terms: is a depressive disorder
Child terms with annotated genes: melancholic depression (7)
